Organism: Macaca mulatta
Source: Gene Ontology annotations
Aspect: biological process
Evidence codes: IEA electronic annotation

Genes annotated directly (1):
- MME (membrane metalloendopeptidase): involved in, IEA

GO term: neuropeptide processing
Any protein maturation process achieved by the cleavage of a peptide bond or bonds within a neuropeptide precursor. Processing leads to the attainment of the full functional capacity of the neuropeptide.
Identifier: GO:0061837
Parent terms: is a signaling receptor ligand precursor processing
